Organism: Candida dubliniensis CD36
Source: Gene Ontology annotations
Aspect: cellular component
Evidence codes: IEA electronic annotation

Genes annotated directly (1):
- CDC54 (MCM DNA helicase complex subunit): located in, IEA

GO term: rDNA protrusion
Any of the tandem arrays of rDNA localized at the periphery of the nucleus and protruding into the nucleolus, and associated proteins. May be visible as a single or double spot by DAPI staining.
Identifier: GO:0030875
Synonyms: ribosomal DNA protrusion
Parent terms: is a cellular anatomical structure; part of nucleolar chromatin
